GO term: negative regulation of protein localization to cell leading edge
Species: Danio rerio
Database: Gene Ontology annotations
Description: Any process that stops, prevents or reduces the frequency, rate or extent of protein localization to cell leading edge.
Identifier: GO:1905872
Synonyms: down regulation of protein localisation in cell leading edge; down regulation of protein localisation to cell leading edge; down regulation of protein localization in cell leading edge; down regulation of protein localization to cell leading edge; down-regulation of protein localisation in cell leading edge; down-regulation of protein localisation to cell leading edge
Parent terms: is a negative regulation of protein localization; is a regulation of protein localization to cell leading edge
Regulates: negatively regulates protein localization to cell leading edge
Aspect: biological process
Evidence codes: ISS sequence or structural similarity

Genes annotated directly (1):
- ripor2 (RHO family interacting cell polarization regulator 2): involved in, ISS
